Rattus rattus: curated Gene Ontology annotations
Source: UniProt-GOA
Evidence codes: ISS sequence or structural similarity

melanosome organization (biological process, GO:0032438)
- Apoe (Apolipoprotein E): involved in, ISS

extracellular exosome (cellular component, GO:0070062)
- Apoe: located in, ISS

extracellular region (cellular component, GO:0005576)
- Apoe: located in, ISS

extracellular vesicle (cellular component, GO:1903561)
- Apoe: located in, ISS

multivesicular body, internal vesicle (cellular component, GO:0097487)
- Apoe: located in, ISS
